G protein mediated signaling pathway via Galphai family
Rattus norvegicus, Rat Genome Database Pathway Ontology annotations

Based on sequence similarity, the Galpha genes have been grouped into four classes. Exchange of GDP to GTP promoted through binding to receptors dissociates the heterotrimeric Galpha/beta/gamma complex. GTP-bound Galpha can then interact with downstream effectors. Lipid modification of Galpha regulates membrane localization and interactions with specific effectors.

Identifier: PW:0000228
Parent terms: is a heterotrimeric G protein mediated signaling pathway
Evidence codes: IDA direct assay; IMP mutant phenotype; ISO sequence orthology; TAS traceable author statement

Genes annotated directly (24):
- Adcy5 (adenylate cyclase 5): ISO PMID:26468202
- Adrb2 (adrenoceptor beta 2): IMP PMID:10577992
- Agtr2 (angiotensin II receptor, type 2): TAS PMID:14657020; ISO PMID:22949090
- Bdkrb1 (bradykinin receptor B1): ISO PMID:16177542
- Bdkrb2 (bradykinin receptor B2): ISO PMID:16177542
- Casr (calcium-sensing receptor): IMP PMID:22192592
- Chrm2 (cholinergic receptor, muscarinic 2): ISO PMID:23841840
- Chrm4 (cholinergic receptor, muscarinic 4): ISO PMID:23841840
- Drd2 (dopamine receptor D2): ISO PMID:12121979; ISO PMID:21303898
- Drd3 (dopamine receptor D3): ISO PMID:21303898
- Drd4 (dopamine receptor D4): ISO PMID:21303898
- Gnai1 (G protein subunit alpha i1): IMP PMID:12890892; ISO PMID:23759942
- Gnai2 (G protein subunit alpha i2): ISO PMID:22949090; ISO PMID:23759942; ISO PMID:24831693
- Gnai3 (G protein subunit alpha i3): ISO PMID:22949090
- Gnao1 (G protein subunit alpha o1): ISO PMID:24831693
- Hcrtr2 (hypocretin receptor 2): IDA PMID:12890892
- Oxtr (oxytocin receptor): IMP PMID:9575824; ISO PMID:12826328
- Rgs2 (regulator of G-protein signaling 2): ISO PMID:21303898
- Rgs4 (regulator of G-protein signaling 4): ISO PMID:12239094; ISO PMID:21303898
- Rgs5 (regulator of G-protein signaling 5): ISO PMID:21393447
- Rgs7 (regulator of G-protein signaling 7): ISO PMID:21303898
- Rgs7bp (regulator of G-protein signaling 7 binding protein): ISO PMID:21303898
- Rgs9 (regulator of G-protein signaling 9): ISO PMID:21303898
- S1pr1 (sphingosine-1-phosphate receptor 1): IMP PMID:11557736
